Immune cells, Skin
Mus musculus, singleCellBase

Papers: Hedgehog stimulates hair follicle neogenesis by creating inductive dermis during murine skin wound healing | Defining Epidermal Basal Cell States during Skin Homeostasis and Wound Healing Using Single-Cell Transcriptomics
Tissue: Skin

Markers, PMID 30464171 (3):
H2-Aa Ptprc Cd68

Markers, PMID 32187560 (1):
- Ptprc (protein tyrosine phosphatase receptor type C)
